Organism: Homo sapiens
Source: Harmonizome dataset DepMap CRISPR Gene Dependency
Set type: cell line
Association: gene-cell line associations by sensitivity of cell line to gene knockdown
Measurement: relative cell proliferation

Genes (953):
TCEAL4, ADAMTSL3, LRRD1, PLXNA4, MAVS, MTM1, SKIDA1, CLEC1B, SOD3, ZDHHC3, NGB, KCNIP2, ZNF345, FAT2, SKOR2, SPO11, STRIP2, NQO2, ZNF419, CFAP221, SGSM2, XK, LRP2BP, SLC17A3, DPF3,
ZNF770, CDH22, RAB17, TMEM59L, ADA2, SLC6A1, WNT5B, MANBA, DCBLD1, CRAT, DPYSL4, TAB3, KCNB2, CLDN17, DCST2, ARHGAP6, EPHX3, PRAME, TBX15, RBPMS2, MBD5, ZNF853, TICAM1, NTN5, ARHGEF38,
PVR, PRND, RYR2, ARFGEF3, BNC2, SETD7, MYLK3, PCDHGC4, SNCAIP, TEAD2, UAP1L1, IL17B, TAB1, CASK, TRMO, COL5A2, EDN1, TIRAP, RTL9, RBMXL3, SOCS4, RSPO4, PCDH19, PITPNC1, PRPF40B,
SPATA6, NCF2, FOSB, SEC22C, SLCO1B1, CC2D2B, NET1, BPIFB1, FBP2, PGBD4, CCDC88C, SCML1, ABCG5, NPY5R, ANO5, GPR15, MTNR1B, RTN4RL2, NPVF, TMPRSS11D, OR51L1, SSMEM1, ALX1, DUSP16, USP44,
OR52K2, CNKSR3, GNAL, SLC27A4, OR52M1, GPR101, C10orf67, PNP, TSGA10, PCLAF, SST, CCDC177, CATSPERB, OR6Y1, EDEM3, C2, PIMREG, KAT2B, SLC35B3, RNLS, DHX32, L1CAM, LMO7, BSX, PLEKHO1,
IGFALS, ZNF513, MGAT4D, SIGIRR, NMB, PCDHB2, ADGRL1, KLHL2, LDOC1, SCAMP5, ZSCAN31, MUC4, HSD17B11, SLC18B1, HNRNPDL, RHOBTB3, ZFAND1, PCDH15, RITA1, ZNF841, PRDM14, PAQR8, CFH, SCOC, OR51T1,
CACNA1D, MAP3K5, OR2A12, KRTAP12-2, UBQLN3, INPP5B, ECHDC2, VPS26B, CILP, AP5B1, SLC28A1, NUAK2, KCNK4, SORT1, ZNF17, AK3, ZNF484, DEFB126, NFKBID, DSC1, VPREB3, PKIG, CLEC12B, SLC25A47, HLA-DQB1,
STKLD1, OR5M10, AMPD3, LURAP1L, ACTL10, RERG, TTPAL, PLPPR3, ACE2, STK16, LYLDT1, TTC23L, TUT4, IRGM, KIF3B, RNF208, CD79B, JPH3, MACC1, ZBTB18, LINGO1, FNDC9, APOM, FLT1, ZSCAN16,
CLSTN2, SPEM1, ASGR1, ZMYND12, BEST4, RAB11FIP2, PNLIPRP1, PPP1R3C, ZNF625, GNAO1, CREB3L4, CES5A, GHR, TMEM35A, KRTAP21-3, PLSCR2, ST6GAL1, DIO2, ZNF469, INSC, OR8B2, DHDH, SLC4A11, RNASE1, ECM2,
PROKR2, METTL6, SAXO1, LY6K, ERMAP, C2CD4B, PLAU, MGP, CTPS2, MIMS2, CELSR1, TASOR2, KCNT1, NEDD4, ERC1, STXBP5, KCNH4, SDCBP2, FKBP15, MREG, OR4B1, AFAP1L2, FBXO43, RXRB, HENMT1,
CDR2, GPX1, JADE2, ATP7B, CYP4V2, MYH6, CRP, JAK3, CFAP161, LCMT2, LONRF2, ARHGAP8, H2BC1, AP3B2, TUSC1, TOX, LIPM, SMCO2, RBM12B, PTK2B, SLCO4C1, AKT3, CEP72, GCH1, CEMIP,
NEK9, USP25, C1orf94, ENOX1, ZNF200, CIMIP6, MRAP2, CLHC1, POF1B, ISM2, CRYAA, MFSD8, KCNH3, TMEM17, FBXW4, ELL3, DRC2, CLEC10A, COLQ, CUEDC2, C17orf107, CCDC112, KCNAB1, QDPR, SULT1C3,
CLPSL1, RPS6KC1, WNT7B, OPN1LW, ZBED11, KRTAP22-1, GLIPR1L2, JSRP1, TMEM33, PLEKHF2, CEACAM7, PPP1R3G, COL25A1, RUBCN, PYGB, PRCP, MYO5C, SPAST, C10orf90, LRRC27, ST8SIA4, BRD3, TAS2R14, DEFB134, OSBPL3,
CCDC33, TAS2R16, OSGEPL1, ATXN7L1, SPATS1, DOK5, DRD1, TAS2R10, HRC, CNTN2, MYOZ3, BCAS4, CDC42EP2, SLFN5, FSCN3, DNAH7, CRISP1, MT1HL1, HOXA5, LARP6, MVP, HRH1, GPR183, ARHGAP27, GPR137B,
ARHGAP4, PARP10, SYTL5, MCTP1, GCNT3, UTF1, C1orf216, YY2, TFCP2L1, CBY3, PAPOLG, MICU2, NT5M, SACK1G, QTMAN, GGN, RAB3A, MAGED1, MEA1, DAPP1, BPIFB6, IFNGR2, FPR3, PHGR1, PIWIL4,
SMYD2, BRINP1, HHIP, CST1, ACOT7, TNFRSF9, CDK20, SLC26A8, LNPK, CD99L2, B3GAT2, TMEM259, MYO3B, SH2D5, PTCH1, KLHL13, GASK1A, SIGLEC1, CDC42BPA, SFT2D3, CASP9, LAMP5, WFIKKN2, NUDT22, FBN2,
ARFGAP3, ALKBH4, ERCC5, SLC9B2, SLC17A7, PYDC1, MOGAT2, NOXRED1, MICALL2, IFNL1, MAST1, KTN1, ZP4, DIPK1C, GLIS3, SGSM3, ARR3, CLDN15, LONP2, RALGAPB, ARHGAP9, LAMP2, TTC22, CENPF, ZBTB39,
ENTHD1, SLC22A1, SH2D7, CEND1, STRBP, ERICH3, PRKD2, CHRM3, CSF2, SH3PXD2A, IRF2BP1, ABI3, TRMT9B, ZNF777, OR9Q2, OR1J2, HTR2C, H4C3, TULP2, LIPE, SLC35F3, TEKT2, LMAN2L, SLC39A12, TOP3B,
IQCE, DSG2, SOWAHB, STK32A, SLC7A13, HAGH, CALCOCO2, XIRP2, CD7, TPPP2, RNF216, ARMCX3, LRRC71, DOK6, APEX1, CENPB, TBC1D26, SLC9A9, COCH, NXPE1, SMIM5, GCNT1, ADAM19, MFHAS1, MUC22,
ZNF561, SLA, OXNAD1, TTC21B, ZDHHC4, RAD51AP1, IGFBP7, DCK, CHRDL1, RBM45, HOXD9, EPS8, GPR55, PEAK1, TMEM254, GSX2, RASA1, KLK1, AGGF1, ZNF45, SP9, MUC5B, NPR3, S100A14, ATP5IF1,
ABCA7, SPSB4, KREMEN2, TAGAP, SEC23IP, NAP1L5, IZUMO3, GLCCI1, EFHC2, RGL3, PON2, GDI1, SERGEF, TMEM198, ADNP, TMEM237, GABRD, ZC2HC1C, ABHD13, TEKT3, CD247, H4C1, SSX2IP, TMEM143, RFPL2,
ETNPPL, GRIA4, WNT10A, ZNF695, APBA2, ACTL7A, KRTAP19-5, NANOS1, ZNF556, CASKIN1, RHEX, PHYHIPL, PABIR3, ZNF521, NDST3, SNX8, SLC20A2, OR6C76, MYH13, STMN3, SLC28A2, DNAJC18, CES4A, OR2G6, TSNAX,
ACOXL, RASGRP3, UGT8, CHRNA1, ZFP69, CFAP276, SLC9A7, AMBP, GSPT2, MYBPC1, NPFFR1, THAP12, CASP8, STK33, ARL5C, NSUN6, ACCS, SIK1, ARHGAP20, ART1, ZNF502, CXCR3, AASS, MFAP3L, BRICD5,
ANXA13, SERF2, ANKRD39, PATL2, DEPTOR, POLR1D, NKAPL, TRIM25, SLC6A2, IL1RAPL2, IFRD1, CALHM4, NOVA1, CARMIL3, PSCA, NTNG2, CCNP, ZNF829, PCDH1, OR5A2, TBXT, MT1G, PLAG1, CST9L, ANKRD34B,
CASP7, SPINK7, SLC19A3, SLC44A3, PTGS2, MTNAP1, SLC10A2, MTCL2, NBEA, USP26, NFASC, EFNB3, IFRD2, STEAP2, L2HGDH, MMP7, SSTR5, COL10A1, CAPS, AP1M2, NME7, CIMIP2C, SORCS2, GARIN1B, FFAR2,
RNF224, GSC2, RHOD, SV2C, RNF207, LRRK1, ISOC1, IL34, PCSK1N, PLEKHG7, TRIB2, B3GALT5, BTBD9, EPHB4, CCR1, SLC66A2, GALE, TRPM6, AXIN2, TMBIM4, DYNC2LI1, SRPK3, PIERCE2, XAGE3, GEM,
GNAT1, TMPRSS2, PLCB1, RIMS4, MOGAT1, TAS2R30, SRSF9, KRT39, ZSCAN5A, IYD, RALGAPA2, ADAM8, DNAJC28, TNFRSF6B, LAMA1, OR10K1, SPRR3, KLHDC9, PCDH7, EGFL6, USP51, NHEJ1, CRISP3, TACR2, CCNY,
RTL4, RALBP1, SCG5, CDK5RAP3, KIFC1, CLDN23, MARCHF4, MBOAT7, ADAM29, NMBR, MSN, C8A, CAP2, TRIM47, MPP1, DLX4, LACRT, MTX3, HOXD3, TNFRSF8, HIF1A, EFNA3, H2AC25, ITK, CCDC102B,
OVGP1, FEZ1, CSRP3, ADCY7, AKR1B1, TBX22, SYNGAP1, TAP1, EPB41L4A, USP34, HPGD, HOXB5, LYRM1, SLC5A11, MADCAM1, ASB15, EPB41L1, SIAE, GREB1, KLHL21, CX3CL1, KLHL28, OR1L6, ANXA5, FBXO3,
TBC1D2, TNFRSF1A, HAPLN3, ARHGEF5, HPS3, MTURN, SGPP1, CLCN6, MYBPC3, ZNF367, MYF6, SLC34A1, SPIDR, TBX2, IGFBP5, OR52E8, CAMK1D, SLC16A5, USP20, TNXB, NAT14, PRR22, NLRC5, DRGX, UNC5B,
SLC12A9, MUC12, KLRF1, ZNF560, MBNL3, OR51E1, ENKUR, P2RY6, TMEM266, JDP2, HEATR4, MAT2B, ACOT6, LUZP4, ALG10B, GPR37, NLRP4, SLC29A4, NLRC4, RBM34, LUZP2, RRP36, PRTN3, L3MBTL4, HOATZ,
DUXA, MYBPHL, KCNJ14, DGAT2, LLGL1, SPP1, ZNF776, DCP1B, INIP, GKN1, CEP170, B4GALT6, RGS5, CCDC3, KLHL18, SLC8B1, KCND1, FUNDC1, CHST15, ABHD17B, CPNE4, GIMAP7, HELB, SH3KBP1, OR4K2,
SLC37A3, TRIM17, PAFAH1B3, TAGLN, HTATIP2, C12orf57, U2AF1L4, EN2, SP4, CCDC166, FREM3, TXNDC2, LYPLAL1, CER1, CNN3, OR6C6, SYNE1, ECHDC1, OR2K2, ARHGDIB, CUTA, PPCS, HMHB1, PLXNA3, PFKFB2,
SPECC1, KCNH2, RBM15B, CPVL, DDI2, UNC45B, ANXA6, RAB27B, SLC6A4, AKR1C4, OPTC, OTUB1, OR2A14, C11orf71, CALCA, SH3PXD2B, ITGA10, GBGT1, DCUN1D5, GRIN2A, PPP2R5B, HACD1, METTL13, NLK, GPX3,
ELAVL3, ZNF182, ERAP1, TRIM2, GPR68, CCK, MCF2, SAMSN1, GPR158, SLX4IP, OR4F15, FAM131B, GRM6, E2F3, GABRP, C7, ZNF280C, ZNF177, KDM6B, NRP2, DYNLT3, SLC2A5, TMED6, MROH7, FAM199X,
TMPRSS4, BCO1, CR2, CISH, OR4C15, EML6, POC1B, LDLRAD4, TPM1, CTNNAL1, ADH1B, BST2, TAB2, MYL7, TUBA4A, ZNF32, GPT2, LRIG2, ARMCX4, HOXC10, BAG3, CFDP1, KCNE2, ACBD3, NRSN1,
KMT5B, PYURF, DYNC2H1, ITGA9, CNOT6L, TLE3, NEURL1B, ZNG1A, MTMR4, LYAR, KANK4, ARNT2, OTX1, BMP1, ARHGEF15, SAPCD2, STAC2, RPRML, ZFP28, ZNF846, DNAI1, SLC9C1, STXBP5L, NRL, CTSZ,
MDFIC, CRMP1, GLUD1, C1orf21, UBLCP1, TNS3, SCN1B, VAMP7, RGS14, EIF2AK2, F13B, ALDH4A1, ALG12, TAFA4, CREBL2, COL4A4, PIGV, SMIM21, PLA2G6, RHAG, MCCC1, COL9A3, ZNF443, ZFP90, GRIN2B,
FOXK1, PHF14, ATF6B

Set: SNU626
cell line derived from central_nervous_system (Cancer Cell Line Encyclopedia)
Link: https://depmap.org/portal/cell_line/ACH-000370
